competitive fitness: decreased (part 19 of 27)
Saccharomyces cerevisiae S288C, Saccharomyces Genome Database phenotype annotations

The ability of a mutant strain to grow or survive under conditions of direct competition with wild type or other mutants.

Child terms with annotated genes: competitive fitness: decreased (ethanol) (1102); competitive fitness: decreased (nystatin) (126); competitive fitness: decreased (sodium chloride) (94); competitive fitness: decreased (galactose) (20); competitive fitness: decreased (glucitol) (15)

Genes whose perturbation gives this phenotype, continued:
- RXT2: null, competitive growth, minimal medium, Relative fitness score: 0.933 PMID:18622397
- RXT3: null, homozygous diploid, competitive growth, rich medium (YPD) w/6% ethanol (ETH) PMID:23103169
- SAC1: null, systematic mutation set, alkaline conditions (pH 8) PMID:12140549; null, systematic mutation set, synthetic complete medium (SC) PMID:12140549; null, homozygous diploid, competitive growth, YPD, Relative fitness score: 0.872 PMID:15716499; 6 more
- SAC3 (Sac3p): null, homozygous diploid, competitive growth, YPD, Relative fitness score: 0.885 PMID:15716499; null, competitive growth, minimal medium, Relative fitness score: 0.668 PMID:18622397; overexpression, competitive growth, decreased abundance within the barFLEX overexpression collection arrayed after 20 generations of poo PMID:23050238; 5 more
- SAC6: null, homozygous diploid, competitive growth, YPD, Relative fitness score: 0.865 PMID:15716499; null, homozygous diploid, competitive growth, YPD PMID:23103169; null, homozygous diploid, competitive growth, glycerol medium (YPG) PMID:23103169; 3 more
- SAC7: null, systematic mutation set, alkaline conditions (pH 8) PMID:12140549; null, systematic mutation set, synthetic medium (minimal +his/leu/ura medium) PMID:12140549; null, homozygous diploid, competitive growth, YPD, Relative fitness score: 0.953 PMID:15716499; 6 more
- SAD1 (mRNA splicing protein SAD1): reduction of function, competitive growth, minimal medium, Relative fitness score: 0.953 PMID:18622397
- SAE2: null, competitive growth, minimal medium, Relative fitness score: 0.985 PMID:18622397
- SAE3: null, competitive growth, minimal medium, Relative fitness score: 0.998 PMID:18622397
- SAH1: reduction of function, competitive growth, minimal medium, Relative fitness score: 0.971 PMID:18622397
- SAK1: overexpression, competitive growth, decreased abundance within the barFLEX overexpression collection arrayed after 20 generations of poo PMID:23050238; null, homozygous diploid, competitive growth, synthetic complete medium (SC) PMID:23103169
- SAL1: null, competitive growth, minimal medium, Relative fitness score: 0.946 PMID:18622397
- SAM1: null, competitive growth, minimal medium, Relative fitness score: 0.957 PMID:18622397; null, competitive growth PMID:21191185; null, homozygous diploid, competitive growth, YPD PMID:23103169; 2 more
- SAM2: null, competitive growth, minimal medium, Relative fitness score: 0.994 PMID:18622397; null, homozygous diploid, competitive growth, synthetic complete medium (SC) PMID:23103169
- SAM3: null, competitive growth, minimal medium, Relative fitness score: 0.999 PMID:18622397
- SAM37: null, homozygous diploid, competitive growth, YPD, Relative fitness score: 0.79 PMID:15716499; null, competitive growth, minimal medium, Relative fitness score: 0.859 PMID:18622397; null, homozygous diploid, competitive growth, YPD PMID:23103169; 4 more
- SAN1: null, competitive growth, minimal medium, Relative fitness score: 0.995 PMID:18622397
- SAP1: null, competitive growth, minimal medium, Relative fitness score: 0.999 PMID:18622397; null, homozygous diploid, competitive growth, YPD PMID:23103169; null, homozygous diploid, competitive growth, glycerol medium (YPG) PMID:23103169; 2 more
- SAP155: null, homozygous diploid, competitive growth, YPD, Relative fitness score: 0.937 PMID:15716499; null, competitive growth, minimal medium, Relative fitness score: 0.837 PMID:18622397; null, homozygous diploid, competitive growth, rich medium (YPD) w/6% ethanol (ETH) PMID:23103169; 2 more
- SAP185: null, homozygous diploid, competitive growth, glycerol medium (YPG) PMID:23103169
- SAP190: null, competitive growth, minimal medium, Relative fitness score: 0.916 PMID:18622397; null, homozygous diploid, competitive growth, glycerol medium (YPG) PMID:23103169; null, homozygous diploid, competitive growth, synthetic oak exudate medium (OAK) PMID:23103169
- SAP30: null, homozygous diploid, competitive growth, YPD, Relative fitness score: 0.955 PMID:15716499; null, homozygous diploid, competitive growth, YPD (16 h) PMID:16738548; null, competitive growth, minimal medium, Relative fitness score: 0.918 PMID:18622397
- SAP4: null, competitive growth, minimal medium, Relative fitness score: 0.977 PMID:18622397
- SAR1: reduction of function, competitive growth, minimal medium, Relative fitness score: 0.956 PMID:18622397
- SAS10: reduction of function, competitive growth, minimal medium, Relative fitness score: 0.991 PMID:18622397
- SAS2: null, homozygous diploid, competitive growth, synthetic oak exudate medium (OAK) PMID:23103169
- SAS5: null, homozygous diploid, competitive growth, synthetic oak exudate medium (OAK) PMID:23103169
- SAT4: null, competitive growth, minimal medium, Relative fitness score: 0.597 PMID:18622397; null, homozygous diploid, competitive growth, rich medium (YPD) w/6% ethanol (ETH) PMID:23103169; null, homozygous diploid, competitive growth, synthetic oak exudate medium (OAK) PMID:23103169
- SAW1: null, competitive growth, minimal medium, Relative fitness score: 0.947 PMID:18622397; null, homozygous diploid, competitive growth, synthetic oak exudate medium (OAK) PMID:23103169
- SBA1: null, homozygous diploid, competitive growth, synthetic oak exudate medium (OAK) PMID:23103169
- SBE2: null, competitive growth, minimal medium, Relative fitness score: 0.999 PMID:18622397
- SBE22: null, systematic mutation set, alkaline conditions (pH 8) PMID:12140549; null, competitive growth, minimal medium, Relative fitness score: 0.999 PMID:18622397; null, homozygous diploid, competitive growth, synthetic oak exudate medium (OAK) PMID:23103169
- SBH2: null, homozygous diploid, competitive growth, synthetic oak exudate medium (OAK) PMID:23103169; null, homozygous diploid, competitive growth, conditions that mimic Phase II of a batch fermentation (equi PMID:24040173
- SBP1: null, systematic mutation set, alkaline conditions (pH 8) PMID:12140549; null, systematic mutation set, synthetic medium (synthetic complete - trp medium) PMID:12140549; null, homozygous diploid, competitive growth, YPD, Relative fitness score: 0.967 PMID:15716499; 2 more
- SCD5: reduction of function, competitive growth, minimal medium, Relative fitness score: 0.989 PMID:18622397; overexpression, competitive growth, decreased abundance within the barFLEX overexpression collection arrayed after 20 generations of poo PMID:23050238
- SCD6: null, competitive growth, minimal medium, Relative fitness score: 0.934 PMID:18622397; null, homozygous diploid, competitive growth, rich medium (YPD) w/6% ethanol (ETH) PMID:23103169; null, homozygous diploid, competitive growth, synthetic complete medium (SC) PMID:23103169; 1 more
- SCH9: null, competitive growth PMID:21191185; null, homozygous diploid, competitive growth, conditions that mimic Phase I of a batch fermentation (equiv PMID:24040173
- SCJ1: null, homozygous diploid, competitive growth, glycerol medium (YPG) PMID:23103169; null, homozygous diploid, competitive growth, synthetic oak exudate medium (OAK) PMID:23103169
- SCL1: reduction of function, competitive growth, minimal medium, Relative fitness score: 0.875 PMID:18622397
- SCO1 (Cu-binding protein SCO1): null, homozygous diploid, competitive growth, YPD, Relative fitness score: 0.935 PMID:15716499; null, homozygous diploid, competitive growth, YPD PMID:23103169; null, homozygous diploid, competitive growth, glycerol medium (YPG) PMID:23103169; 2 more
- SCP1: null, competitive growth, minimal medium, Relative fitness score: 0.956 PMID:18622397
- SCP160: null, systematic mutation set, alkaline conditions (pH 8) PMID:12140549; null, homozygous diploid, competitive growth, YPD, Relative fitness score: 0.897 PMID:15716499; null, homozygous diploid, competitive growth, YPD (16 h) PMID:16738548; 6 more
- SCS2: null, competitive growth, minimal medium, Relative fitness score: 0.989 PMID:18622397; null, homozygous diploid, competitive growth, YPD PMID:23103169; null, homozygous diploid, competitive growth, glycerol medium (YPG) PMID:23103169; 2 more
- SCS22: null, competitive growth, minimal medium, Relative fitness score: 0.956 PMID:18622397
- SCS3: null, competitive growth, minimal medium, Relative fitness score: 0.997 PMID:18622397; null, homozygous diploid, competitive growth, synthetic complete medium (SC) PMID:23103169
- SCS7: null, competitive growth, minimal medium, Relative fitness score: 0.919 PMID:18622397; null, homozygous diploid, competitive growth, YPD PMID:23103169; null, homozygous diploid, competitive growth, glycerol medium (YPG) PMID:23103169; 3 more
- SCT1 (bifunctional glycerol-3-phosphate/glycerone-phosphate O-acyltransferase SCT1): null, competitive growth, minimal medium, Relative fitness score: 0.952 PMID:18622397; null, homozygous diploid, competitive growth, rich medium (YPD) w/6% ethanol (ETH) PMID:23103169; null, homozygous diploid, competitive growth, synthetic complete medium (SC) PMID:23103169
- SCW10: null, competitive growth, minimal medium, Relative fitness score: 0.998 PMID:18622397; null, homozygous diploid, competitive growth, glycerol medium (YPG) PMID:23103169
- SCW11 (putative glucan endo-1,3-beta-D-glucosidase): null, competitive growth, minimal medium, Relative fitness score: 0.99 PMID:18622397
- SCW4: null, competitive growth, minimal medium, Relative fitness score: 0.991 PMID:18622397
- SDC1: null, systematic mutation set, alkaline conditions (pH 8) PMID:12140549; null, competitive growth, minimal medium, Relative fitness score: 0.943 PMID:18622397; null, homozygous diploid, competitive growth, YPD PMID:23103169; 4 more
- SDD1: null, competitive growth, minimal medium, Relative fitness score: 0.998 PMID:18622397
- SDD4: null, competitive growth, minimal medium, Relative fitness score: 0.999 PMID:18622397
- SDH1: null, homozygous diploid, competitive growth, YPD PMID:23103169; null, homozygous diploid, competitive growth, glycerol medium (YPG) PMID:23103169; null, homozygous diploid, competitive growth, rich medium (YPD) w/6% ethanol (ETH) PMID:23103169; 1 more
- SDH2: null, homozygous diploid, competitive growth, YPD PMID:23103169; null, homozygous diploid, competitive growth, glycerol medium (YPG) PMID:23103169; null, homozygous diploid, competitive growth, rich medium (YPD) w/6% ethanol (ETH) PMID:23103169; 2 more
- SDH3: reduction of function, competitive growth, minimal medium, Relative fitness score: 0.994 PMID:18622397
- SDH4: null, competitive growth, minimal medium, Relative fitness score: 0.97 PMID:18622397; null, homozygous diploid, competitive growth, glycerol medium (YPG) PMID:23103169; null, homozygous diploid, competitive growth, rich medium (YPD) w/6% ethanol (ETH) PMID:23103169; 1 more
- SDH5: null, homozygous diploid, competitive growth, glycerol medium (YPG) PMID:23103169; null, homozygous diploid, competitive growth, rich medium (YPD) w/6% ethanol (ETH) PMID:23103169
- SDH7 (Sdh7p): overexpression, competitive growth, decreased abundance within the barFLEX overexpression collection arrayed after 20 generations of poo PMID:23050238; null, homozygous diploid, competitive growth, YPD PMID:23103169; null, homozygous diploid, competitive growth, glycerol medium (YPG) PMID:23103169; 2 more
- SDH8: null, competitive growth, minimal medium, Relative fitness score: 0.99 PMID:18622397; null, homozygous diploid, competitive growth, glycerol medium (YPG) PMID:23103169; null, homozygous diploid, competitive growth, rich medium (YPD) w/6% ethanol (ETH) PMID:23103169; 1 more
- SDO1: reduction of function, competitive growth, minimal medium, Relative fitness score: 0.996 PMID:18622397
- SDS22 (type 1 protein phosphatase-activating protein SDS22): overexpression, competitive growth, decreased abundance within the barFLEX overexpression collection arrayed after 20 generations of poo PMID:23050238
- SDS23: null, competitive growth, minimal medium, Relative fitness score: 0.999 PMID:18622397
- SDS24: null, competitive growth, minimal medium, Relative fitness score: 0.987 PMID:18622397
- SDS3: null, competitive growth, minimal medium, Relative fitness score: 0.879 PMID:18622397
- SEA4: null, competitive growth, minimal medium, Relative fitness score: 0.877 PMID:18622397; overexpression, competitive growth, decreased abundance within the barFLEX overexpression collection arrayed after 20 generations of poo PMID:23050238; null, homozygous diploid, competitive growth, rich medium (YPD) w/6% ethanol (ETH) PMID:23103169
- SEC1: reduction of function, competitive growth, minimal medium, Relative fitness score: 0.863 PMID:18622397
- SEC12: reduction of function, competitive growth, minimal medium, Relative fitness score: 0.843 PMID:18622397
- SEC15: reduction of function, competitive growth, minimal medium, Relative fitness score: 0.995 PMID:18622397
- SEC17: reduction of function, competitive growth, minimal medium, Relative fitness score: 0.997 PMID:18622397
- SEC20: reduction of function, competitive growth, minimal medium, Relative fitness score: 0.870 PMID:18622397
- SEC21: reduction of function, competitive growth, minimal medium, Relative fitness score: 0.994 PMID:18622397; overexpression, competitive growth, decreased abundance within the barFLEX overexpression collection arrayed after 20 generations of poo PMID:23050238
- SEC22: null, homozygous diploid, competitive growth, YPD, Relative fitness score: 0.941 PMID:15716499; null, homozygous diploid, competitive growth, YPD (16 h) PMID:16738548; null, competitive growth, minimal medium, Relative fitness score: 0.674 PMID:18622397; 5 more
- SEC23: null, heterozygous diploid, competitive growth, YPD, Relative fitness score: 0.864 PMID:15716499; overexpression, competitive growth, decreased abundance within the barFLEX overexpression collection arrayed after 20 generations of poo PMID:23050238
- SEC26: reduction of function, competitive growth, minimal medium, Relative fitness score: 0.976 PMID:18622397
- SEC28: null, competitive growth, minimal medium, Relative fitness score: 0.735 PMID:18622397
- SEC3: reduction of function, competitive growth, minimal medium, Relative fitness score: 0.855 PMID:18622397
- SEC31: overexpression, competitive growth, decreased abundance within the barFLEX overexpression collection arrayed after 20 generations of poo PMID:23050238
- SEC39: reduction of function, competitive growth, minimal medium, Relative fitness score: 0.990 PMID:18622397
- SEC4: reduction of function, competitive growth, minimal medium, Relative fitness score: 0.984 PMID:18622397
- SEC61: reduction of function, competitive growth, minimal medium, Relative fitness score: 0.943 PMID:18622397
- SEC62: reduction of function, competitive growth, minimal medium, Relative fitness score: 0.994 PMID:18622397
- SEC63: reduction of function, competitive growth, minimal medium, Relative fitness score: 0.917 PMID:18622397
- SEC66: null, homozygous diploid, competitive growth, YPD, Relative fitness score: 0.927 PMID:15716499; null, homozygous diploid, competitive growth, YPD (16 h) PMID:16738548; null, competitive growth, minimal medium, Relative fitness score: 0.861 PMID:18622397; 5 more
- SEC72: null, competitive growth, minimal medium, Relative fitness score: 0.992 PMID:18622397; null, homozygous diploid, competitive growth, rich medium (YPD) w/6% ethanol (ETH) PMID:23103169; null, homozygous diploid, competitive growth, synthetic complete medium (SC) PMID:23103169
- SED1: null, systematic mutation set, alkaline conditions (pH 8) PMID:12140549; null, competitive growth, minimal medium, Relative fitness score: 0.998 PMID:18622397; null, homozygous diploid, competitive growth, glycerol medium (YPG) PMID:23103169; 1 more
- SED4: null, competitive growth, minimal medium, Relative fitness score: 0.92 PMID:18622397; null, homozygous diploid, competitive growth, YPD PMID:23103169; null, homozygous diploid, competitive growth, rich medium (YPD) w/6% ethanol (ETH) PMID:23103169
- SED5: reduction of function, competitive growth, minimal medium, Relative fitness score: 0.996 PMID:18622397; overexpression, competitive growth, decreased abundance within the barFLEX overexpression collection arrayed after 20 generations of poo PMID:23050238
- SEF1: null, competitive growth, minimal medium, Relative fitness score: 0.974 PMID:18622397
- SEG1: null, competitive growth, minimal medium, Relative fitness score: 0.995 PMID:18622397
- SEI1: null, competitive growth, minimal medium, Relative fitness score: 0.939 PMID:18622397; null, homozygous diploid, competitive growth, synthetic oak exudate medium (OAK) PMID:23103169
- SEM1: null, homozygous diploid, competitive growth, YPD, Relative fitness score: 0.936 PMID:15716499; null, homozygous diploid, competitive growth, YPD (16 h) PMID:16738548; null, competitive growth, minimal medium, Relative fitness score: 0.919 PMID:18622397; 5 more
- SEN15: reduction of function, competitive growth, minimal medium, Relative fitness score: 0.998 PMID:18622397
- SEN34 (tRNA splicing endonuclease subunit SEN34): reduction of function, competitive growth, minimal medium, Relative fitness score: 0.968 PMID:18622397
- SER1: null, systematic mutation set, synthetic medium (minimal +his/leu/ura medium) PMID:12140549; null, systematic mutation set, synthetic medium (synthetic complete - thr medium) PMID:12140549; null, competitive growth, minimal medium, Relative fitness score: 0.919 PMID:18622397; 1 more
- SER2: null, systematic mutation set, synthetic medium (minimal +his/leu/ura medium) PMID:12140549; null, systematic mutation set, synthetic medium (synthetic complete - thr medium) PMID:12140549; null, competitive growth, minimal medium, Relative fitness score: 0.97 PMID:18622397; 2 more
- SER3: null, homozygous diploid, competitive growth, synthetic complete medium (SC) PMID:23103169; null, homozygous diploid, competitive growth, conditions that mimic Phase I of a batch fermentation (equiv PMID:24040173
- SET1: null, classical genetics, co-cultured with SET1 cells PMID:9398665
- SET2: null, homozygous diploid, competitive growth, YPD, Relative fitness score: 0.959 PMID:15716499; null, competitive growth, minimal medium, Relative fitness score: 0.93 PMID:18622397; null, homozygous diploid, competitive growth, YPD PMID:23103169; 2 more
- SET3: null, competitive growth, minimal medium, Relative fitness score: 0.917 PMID:18622397; null, homozygous diploid, competitive growth, rich medium (YPD) w/6% ethanol (ETH) PMID:23103169; null, homozygous diploid, competitive growth, synthetic complete medium (SC) PMID:23103169; 1 more
- SET5: null, homozygous diploid, competitive growth, YPD PMID:23103169; null, homozygous diploid, competitive growth, glycerol medium (YPG) PMID:23103169; null, homozygous diploid, competitive growth, rich medium (YPD) w/6% ethanol (ETH) PMID:23103169; 1 more
- SEY1: null, competitive growth, minimal medium, Relative fitness score: 0.993 PMID:18622397
- SFA1: null, competitive growth, minimal medium, Relative fitness score: 0.997 PMID:18622397
- SFB3: overexpression, competitive growth, decreased abundance within the barFLEX overexpression collection arrayed after 20 generations of poo PMID:23050238
- SFC1: null, competitive growth, minimal medium, Relative fitness score: 0.948 PMID:18622397
- SFG1: null, competitive growth, minimal medium, Relative fitness score: 0.969 PMID:18622397; null, homozygous diploid, competitive growth, glycerol medium (YPG) PMID:23103169; null, homozygous diploid, competitive growth, rich medium (YPD) w/6% ethanol (ETH) PMID:23103169; 1 more
- SFI1: reduction of function, competitive growth, minimal medium, Relative fitness score: 0.913 PMID:18622397; overexpression, competitive growth, decreased abundance within the barFLEX overexpression collection arrayed after 20 generations of poo PMID:23050238
- SFL1: null, competitive growth, minimal medium, Relative fitness score: 0.921 PMID:18622397; null, homozygous diploid, competitive growth, YPD PMID:23103169; null, homozygous diploid, competitive growth, rich medium (YPD) w/6% ethanol (ETH) PMID:23103169; 1 more
- SFM1 (protein-arginine N-methyltransferase SFM1): null, competitive growth, minimal medium, Relative fitness score: 0.995 PMID:18622397
- SFP1 (zinc-coordinating transcription factor SFP1): null, heterozygous diploid, competitive growth, YPD, Relative fitness score: 0.965 PMID:15716499; null, homozygous diploid, competitive growth, YPD, Relative fitness score: 0.814 PMID:15716499; null, homozygous diploid, competitive growth, YPD PMID:23103169; 4 more
- SFT2: null, competitive growth, minimal medium, Relative fitness score: 0.971 PMID:18622397; null, homozygous diploid, competitive growth, synthetic complete medium (SC) PMID:23103169
- SGD1: reduction of function, competitive growth, minimal medium, Relative fitness score: 0.998 PMID:18622397; overexpression, competitive growth, decreased abundance within the barFLEX overexpression collection arrayed after 20 generations of poo PMID:23050238
- SGE1: null, competitive growth, minimal medium, Relative fitness score: 0.998 PMID:18622397
- SGF11: null, homozygous diploid, competitive growth, YPD, Relative fitness score: 0.959 PMID:15716499; null, competitive growth, minimal medium, Relative fitness score: 0.966 PMID:18622397
- SGF29: null, systematic mutation set, alkaline conditions (pH 8) PMID:12140549; null, homozygous diploid, competitive growth, YPD, Relative fitness score: 0.962 PMID:15716499; null, competitive growth, minimal medium, Relative fitness score: 0.863 PMID:18622397; 4 more
- SGF73: null, homozygous diploid, competitive growth, YPD, Relative fitness score: 0.891 PMID:15716499; null, homozygous diploid, competitive growth, YPD (16 h) PMID:16738548; null, competitive growth, minimal medium, Relative fitness score: 0.844 PMID:18622397; 5 more
- SGM1: null, competitive growth, minimal medium, Relative fitness score: 0.999 PMID:18622397
- SGN1: null, competitive growth, minimal medium, Relative fitness score: 0.987 PMID:18622397; overexpression, competitive growth, decreased abundance within the barFLEX overexpression collection arrayed after 20 generations of poo PMID:23050238; null, homozygous diploid, competitive growth, glycerol medium (YPG) PMID:23103169; 1 more
- SGO1: null, competitive growth, minimal medium, Relative fitness score: 0.756 PMID:18622397
- SGS1: null, homozygous diploid, competitive growth, YPD, Relative fitness score: 0.882 PMID:15716499; null, homozygous diploid, competitive growth, YPD (16 h) PMID:16738548; null, competitive growth, minimal medium, Relative fitness score: 0.879 PMID:18622397; 5 more
- SGT1: reduction of function, competitive growth, minimal medium, Relative fitness score: 0.993 PMID:18622397
- SGT2: null, competitive growth, minimal medium, Relative fitness score: 0.989 PMID:18622397; null, homozygous diploid, competitive growth, rich medium (YPD) w/6% ethanol (ETH) PMID:23103169; null, homozygous diploid, competitive growth, synthetic complete medium (SC) PMID:23103169; 1 more
- SHB17: null, competitive growth, minimal medium, Relative fitness score: 0.985 PMID:18622397
- SHE1: null, systematic mutation set, alkaline conditions (pH 8) PMID:12140549; null, competitive growth, minimal medium, Relative fitness score: 0.907 PMID:18622397; null, homozygous diploid, competitive growth, YPD PMID:23103169; 3 more
- SHE10: null, competitive growth, minimal medium, Relative fitness score: 0.991 PMID:18622397
- SHE3 (She3p): null, competitive growth, minimal medium, Relative fitness score: 0.991 PMID:18622397; null, homozygous diploid, competitive growth, synthetic complete medium (SC) PMID:23103169
- SHE4: null, homozygous diploid, competitive growth, YPD, Relative fitness score: 0.791 PMID:15716499; null, competitive growth, minimal medium, Relative fitness score: 0.823 PMID:18622397; null, homozygous diploid, competitive growth, YPD PMID:23103169; 3 more
- SHE9: null, homozygous diploid, competitive growth, YPD, Relative fitness score: 0.882 PMID:15716499; null, homozygous diploid, competitive growth, YPD (16 h) PMID:16738548; null, competitive growth, minimal medium, Relative fitness score: 0.992 PMID:18622397; 6 more
- SHG1: null, homozygous diploid, competitive growth, conditions that mimic Phase II of a batch fermentation (equi PMID:24040173
- SHH3: null, competitive growth, minimal medium, Relative fitness score: 0.995 PMID:18622397
- SHM1: null, competitive growth, minimal medium, Relative fitness score: 0.948 PMID:18622397
- SHM2: null, systematic mutation set, synthetic medium (minimal +his/leu/ura medium) PMID:12140549; null, homozygous diploid, competitive growth, YPD, Relative fitness score: 0.959 PMID:15716499; null, homozygous diploid, competitive growth, glycerol medium (YPG) PMID:23103169; 3 more
- SHP1: null, homozygous diploid, competitive growth, YPD, Relative fitness score: 0.877 PMID:15716499; null, homozygous diploid, competitive growth, YPD PMID:23103169; null, homozygous diploid, competitive growth, glycerol medium (YPG) PMID:23103169; 3 more
- SHR3: reduction of function, competitive growth, minimal medium, Relative fitness score: 0.873 PMID:18622397
- SHR5: null, homozygous diploid, competitive growth, YPD PMID:23103169; null, homozygous diploid, competitive growth, synthetic complete medium (SC) PMID:23103169; null, homozygous diploid, competitive growth, synthetic oak exudate medium (OAK) PMID:23103169
- SHS1: null, homozygous diploid, competitive growth, YPD PMID:23103169; null, homozygous diploid, competitive growth, glycerol medium (YPG) PMID:23103169; null, homozygous diploid, competitive growth, rich medium (YPD) w/6% ethanol (ETH) PMID:23103169; 2 more
- SHY1: null, homozygous diploid, competitive growth, glycerol medium (YPG) PMID:23103169; null, homozygous diploid, competitive growth, rich medium (YPD) w/6% ethanol (ETH) PMID:23103169
- SIC1: null, homozygous diploid, competitive growth, YPD, Relative fitness score: 0.9 PMID:15716499; null, competitive growth, minimal medium, Relative fitness score: 0.711 PMID:18622397; overexpression, competitive growth, decreased abundance within the barFLEX overexpression collection arrayed after 20 generations of poo PMID:23050238; 5 more
- SIF2: null, competitive growth, minimal medium, Relative fitness score: 0.888 PMID:18622397; null, homozygous diploid, competitive growth, YPD PMID:23103169; null, homozygous diploid, competitive growth, rich medium (YPD) w/6% ethanol (ETH) PMID:23103169; 2 more
- SIM1: null, homozygous diploid, competitive growth, synthetic complete medium (SC) PMID:23103169
- SIN3: null, homozygous diploid, competitive growth, YPD, Relative fitness score: 0.881 PMID:15716499; null, homozygous diploid, competitive growth, YPD (16 h) PMID:16738548; null, competitive growth, minimal medium, Relative fitness score: 0.737 PMID:18622397; 5 more
- SIN4: null, homozygous diploid, competitive growth, YPD, Relative fitness score: 0.897 PMID:15716499; null, homozygous diploid, competitive growth, YPD (16 h) PMID:16738548; null, competitive growth, minimal medium, Relative fitness score: 0.855 PMID:18622397; 5 more
- SIP2: null, competitive growth, minimal medium, Relative fitness score: 0.989 PMID:18622397
- SIR1: null, competitive growth, minimal medium, Relative fitness score: 0.895 PMID:18622397
- SIR4: overexpression, competitive growth, decreased abundance within the barFLEX overexpression collection arrayed after 20 generations of poo PMID:23050238
- SIS2: null, competitive growth, minimal medium, Relative fitness score: 0.901 PMID:18622397; null, homozygous diploid, competitive growth, YPD PMID:23103169; null, homozygous diploid, competitive growth, glycerol medium (YPG) PMID:23103169; 1 more
- SIT4: null, homozygous diploid, competitive growth, YPD, Relative fitness score: 0.909 PMID:15716499; null, homozygous diploid, competitive growth, YPD PMID:23103169; null, homozygous diploid, competitive growth, glycerol medium (YPG) PMID:23103169; 3 more
- SIW14: null, systematic mutation set, synthetic medium (synthetic complete - trp medium) PMID:12140549; null, competitive growth, minimal medium, Relative fitness score: 0.966 PMID:18622397; null, homozygous diploid, competitive growth, rich medium (YPD) w/6% ethanol (ETH) PMID:23103169; 1 more
- SIZ1: null, competitive growth, minimal medium, Relative fitness score: 0.992 PMID:18622397
- SKA1: null, competitive growth, minimal medium, Relative fitness score: 0.982 PMID:18622397; null, homozygous diploid, competitive growth, rich medium (YPD) w/6% ethanol (ETH) PMID:23103169; null, homozygous diploid, competitive growth, synthetic oak exudate medium (OAK) PMID:23103169
- SKG1 (Skg1p): null, competitive growth, minimal medium, Relative fitness score: 0.999 PMID:18622397
- SKI2: null, competitive growth, minimal medium, Relative fitness score: 0.919 PMID:18622397; null, homozygous diploid, competitive growth, rich medium (YPD) w/6% ethanol (ETH) PMID:23103169; null, homozygous diploid, competitive growth, synthetic complete medium (SC) PMID:23103169; 1 more
- SKI3: null, homozygous diploid, competitive growth, YPD, Relative fitness score: 0.966 PMID:15716499; null, competitive growth, minimal medium, Relative fitness score: 0.891 PMID:18622397; null, homozygous diploid, competitive growth, rich medium (YPD) w/6% ethanol (ETH) PMID:23103169; 2 more
- SKI7: null, competitive growth, minimal medium, Relative fitness score: 0.945 PMID:18622397; null, homozygous diploid, competitive growth, glycerol medium (YPG) PMID:23103169; null, homozygous diploid, competitive growth, rich medium (YPD) w/6% ethanol (ETH) PMID:23103169; 2 more
- SKI8: null, homozygous diploid, competitive growth, YPD, Relative fitness score: 0.945 PMID:15716499; null, homozygous diploid, competitive growth, YPD (16 h) PMID:16738548; null, competitive growth, minimal medium, Relative fitness score: 0.887 PMID:18622397; 4 more
- SKM1: overexpression, competitive growth, decreased abundance within the barFLEX overexpression collection arrayed after 20 generations of poo PMID:23050238
- SKN1: null, competitive growth, minimal medium, Relative fitness score: 0.976 PMID:18622397
- SKN7: null, competitive growth, minimal medium, Relative fitness score: 0.966 PMID:18622397; null, homozygous diploid, competitive growth, rich medium (YPD) w/6% ethanol (ETH) PMID:23103169; null, homozygous diploid, competitive growth, synthetic complete medium (SC) PMID:23103169; 1 more
